Organism: Mus musculus
Source: Rat Genome Database disease ontology annotations
Evidence codes: IMP mutant phenotype; ISO sequence orthology

Genes annotated directly (9):
- Atrx (ATRX, chromatin remodeler): ISO from ClinVar
- Brca2 (breast cancer 2, early onset): ISO from ClinVar PMID:15145354
- Cux1 (cut-like homeobox 1): exacerbates, ISO PMID:32707646
- Daxx (Fas death domain-associated protein): ISO from ClinVar | disease progression, ISO PMID:29212165
- Men1 (multiple endocrine neoplasia 1): ISO from ClinVar
- Mgmt (O-6-methylguanine-DNA methyltransferase): ISO PMID:14501508
- Mtor (mechanistic target of rapamycin kinase): ISO from ClinVar
- Palb2 (partner and localizer of BRCA2): ISO from ClinVar PMID:17200668
- Pgf (placental growth factor): disease progression, ISO PMID:23463017 | treatment, IMP PMID:26861455

Further genes annotated to more specific terms (7):
- Slc2a2 (solute carrier family 2 (facilitated glucose transporter), member 2)
- Ifna1 (interferon alpha 1)
- Sstr4 (somatostatin receptor 4)
- Sst (somatostatin)
- Met (met proto-oncogene, receptor tyrosine kinase)
- Btc (betacellulin, epidermal growth factor family member)
- Igf1r (insulin-like growth factor I receptor)

Disease: pancreatic endocrine carcinoma
An islet cell tumor that has material basis in epithelial cells.
Identifier: DOID:1798
Synonyms: carcinoma of endocrine pancreas; islet cell carcinoma; islet cell carcinomas; Islet Cell Tumor, Malignant; malignant neoplasm of islets of Langerhans; pancreatic neuroendocrine carcinoma
Parent terms: is a pancreatic cancer; is a islet cell tumor; is a adenocarcinoma
Child terms with annotated genes: vipoma (3); gastrinoma (5); Glucagonoma (4)
